RRAS
Homo sapiens, miEAA, NPInter mature

microRNAs (16):
- hsa-miR-296-3p
- hsa-miR-124-3p
- hsa-miR-1306-3p
- hsa-miR-1911-3p
- hsa-miR-92a-2-5p
- hsa-miR-593-3p
- hsa-miR-182-3p
- hsa-miR-1225-3p
- hsa-miR-491-3p
- hsa-miR-298
- hsa-miR-128-3p
- hsa-miR-3681-3p
- hsa-miR-3185
- hsa-miR-506-3p
- hsa-miR-216a-3p
- hsa-miR-1203
